Organism: Mus musculus
Source: miEAA, miRWalk GO mature

microRNAs (3):
mmu-miR-128-3p, mmu-miR-24-3p, mmu-miR-27b-3p

microRNA set: GO0043306 positive regulation of mast cell degranulation
